Organism: Homo sapiens
Source: GeneSigDB
Tissue: Brain
Study organism: Human
Platform: Affymetrix human genome U133 (HG-U133A and HG-133B)
Source paper: PMID 15374961, Table21

Genes (44):
- AURKB (aurora kinase B)
- BIRC5 (baculoviral IAP repeat containing 5)
- BMP2 (bone morphogenetic protein 2)
- CALCRL (calcitonin receptor like receptor)
- CDK1 (cyclin dependent kinase 1)
- CDKN3 (cyclin dependent kinase inhibitor 3)
- CENPF (centromere protein F)
- COL6A3 (collagen type VI alpha 3 chain)
- CRTAC1 (cartilage acidic protein 1)
- CSDC2 (cold shock domain containing C2)
- DCN (decorin)
- DLL3 (delta like canonical Notch ligand 3)
- EDNRB (endothelin receptor type B)
- FN1 (fibronectin 1)
- HDAC4 (histone deacetylase 4)
- HEY2 (hes related family bHLH transcription factor with YRPW motif 2)
- IGFBP2 (insulin like growth factor binding protein 2)
- IGFBP4 (insulin like growth factor binding protein 4)
- IGFBP6 (insulin like growth factor binding protein 6)
- INS-IGF2 (INS-IGF2 readthrough)
- ITPKA (inositol-trisphosphate 3-kinase A)
- LAMB1 (laminin subunit beta 1)
- LGALS3 (galectin 3)
- LIF (LIF interleukin 6 family cytokine)
- LOX (lysyl oxidase)
- MAL2 (mal, T cell differentiation protein 2)
- MCM2 (minichromosome maintenance complex component 2)
- MET (MET proto-oncogene, receptor tyrosine kinase)
- MGP (matrix Gla protein)
- MMP9 (matrix metallopeptidase 9)
- MSTN (myostatin)
- NTRK2 (neurotrophic receptor tyrosine kinase 2)
- PACSIN1 (protein kinase C and casein kinase substrate in neurons 1)
- PTTG1 (PTTG1 regulator of sister chromatid separation, securin)
- RGS4 (regulator of G protein signaling 4)
- S100A4 (S100 calcium binding protein A4)
- SNCA (synuclein alpha)
- SNCB (synuclein beta)
- SYT1 (synaptotagmin 1)
- SYT5 (synaptotagmin 5)
- THBS1 (thrombospondin 1)
- TOP2A (DNA topoisomerase II alpha)
- VEGFA (vascular endothelial growth factor A)
- VSNL1 (visinin like 1)

Signature: Brain_Freije04_44genes
Table 2 The top 44 genes that distinguish the major clusters of gliomas amenable to evaluation by immunohistochemistry; A balanced list of 44 of the most strongly and consistently differentially expressed genes that best define the hierarchical groups
